Organism: Caenorhabditis elegans
Source: Alliance of Genome Resources disease annotations
Evidence codes: IEA electronic annotation

Associated genes (11):
- ugt-37 (glucuronosyltransferase): implicated via orthology, IEA based on UGT1A1 (Hsa)
- ugt-40 (glucuronosyltransferase): implicated via orthology, IEA based on UGT1A1 (Hsa)
- ugt-61 (UDP-glucuronosyltransferase): implicated via orthology, IEA based on UGT1A1 (Hsa)
- ugt-39 (glucuronosyltransferase): implicated via orthology, IEA based on UGT1A1 (Hsa)
- ugt-62 (UDP-glucuronosyltransferase): implicated via orthology, IEA based on UGT1A1 (Hsa)
- ugt-41 (glucuronosyltransferase): implicated via orthology, IEA based on UGT1A1 (Hsa)
- ugt-42 (glucuronosyltransferase): implicated via orthology, IEA based on UGT1A1 (Hsa)
- sma-4 (Dwarfin sma-4;MH2 domain-containing protein): marker via orthology, IEA based on SMAD4 (Hsa)
- ugt-52 (glucuronosyltransferase): implicated via orthology, IEA based on UGT1A1 (Hsa)
- ckr-1 (G-protein coupled receptors family 1 profile domain-containing protein): marker via orthology, IEA based on CCKAR (Hsa)
- ckr-2 (G-protein coupled receptors family 1 profile domain-containing protein): marker via orthology, IEA based on CCKAR (Hsa)

Further genes annotated to more specific terms (12):
- pgp-9 (P-GlycoProtein related)
- pgp-6 (P-GlycoProtein related)
- pgp-8 (P-GlycoProtein related)
- pgp-2 (ABC-type xenobiotic transporter)
- pgp-1 (Multidrug resistance protein pgp-1)
- pgp-5 (P-GlycoProtein related)
- pgp-7 (P-GlycoProtein related)
- pgp-3 (Multidrug resistance protein pgp-3)
- pgp-4 (P-GlycoProtein related)
- pgp-14 (P-glycoprotein 14)
- pgp-12 (P-GlycoProtein related)
- C03H5.4 (Phospholipase A2)

Disease: cholelithiasis
Presence or formation of GALLSTONES in the BILIARY TRACT, usually in the gallbladder (CHOLECYSTOLITHIASIS) or the common bile duct (CHOLEDOCHOLITHIASIS).
Identifier: DOID:10211
Synonyms: Cholelithiases
Parent terms: is a gallbladder disease; is a biliary tract disease
Child terms with annotated genes: cholecystolithiasis (20); Gallstones (11)
